GO term: nucleotide-activated protein kinase complex
Species: Macaca mulatta
Database: Gene Ontology annotations
Description: A protein complex that possesses nucleotide-dependent protein kinase activity. The nucleotide can be AMP (in S. pombe and human) or ADP (in S. cerevisiae).
Identifier: GO:0031588
Parent terms: is a intracellular protein-containing complex; is a protein kinase complex
Aspect: cellular component
Evidence codes: IBA biological aspect of ancestor; IEA electronic annotation

Genes annotated directly (5):
- PRKAR1A (protein kinase cAMP-dependent type I regulatory subunit alpha): part of, IEA
- SESN2 (sestrin 2): colocalizes with, IEA
- PRKAR2A (protein kinase cAMP-dependent type II regulatory subunit alpha): part of, IEA
- PRKAG1 (protein kinase AMP-activated non-catalytic subunit gamma 1): part of, IEA; IBA
- PRKAB1 (protein kinase AMP-activated non-catalytic subunit beta 1): part of, IEA; IBA

Genes annotated directly: part of, IBA; IEA (5):
PRKAG3 PRKAA1 PRKAA2 PRKAG2 PRKAB2
